Structure: vastus medialis
Species: Mus musculus
Database: Alliance of Genome Resources curated wild-type expression
Identifier: EMAPA:36245
Parent terms: is a quadriceps femoris muscle
Aspect: anatomical structure

Genes expressed here (1):
- Ttn (titin): (TS28, knock-in reporter) PMID:32900999
